Organism: Homo sapiens
Source: Enrichr library Rummagene transcription factors
Set type: gene sets mined from supplementary tables of open-access papers
Resource: https://rummagene.com/

Genes (78):
ABCG5, ACBD6, ACTR3, ADAR, CACNA2D2, CBX4, CORO6, CPB1, CRTC3, CXCL5, CXCL6, DDX11, DDX11L8, DDX12P, EEF2, FAAP100, FEM1A, GDAP2, GPATCH2, GTF2F1, H1-2, HELLS, HOXB7, ITGA8, KCNMA1,
LRRC3B, MAP3K12, MAPKAP1, MIB2, MSL1, MUC20, MYH9, MYO5B, NANS, NR2C2, PDHA2, PDZD4, POLI, PPP3R1, PRCP, PRPF8, PSMF1, PTEN, PTGIR, PTPN7, RIMBP2, ROCK2, RPS24, RUSC1, SEC24C,
SERPINB9, SH3KBP1, SHROOM1, SIM1, SLC7A1, SMAD7, SRP72, SRPX2, SULF1, SUZ12, SYNCRIP, TACC1, TADA3, TASOR2, TIMM22, TMCC3, TRA2B, TRERF1, UBIAD1, UFSP2, UNG, USP29, USP3, VGF, WDR48,
XYLT1, ZNF516, ZNF709

Gene list: PMC4521181-oncsis201520x8.pdf-16-ZNF292 ZNF292
Study: PMC4521181
